Organism: Arabidopsis thaliana
Source: Gene Ontology annotations
Aspect: biological process
Evidence codes: IBA biological aspect of ancestor

Genes annotated directly (1):
- AT4G33640 (costars family protein): involved in, IBA

Further genes annotated to more specific terms (38):
- AFH1 (formin homology 1)
- ARAC1 (RAC-like 1)
- ARAC5 (RAC-like GTP binding protein 5)
- ARAC9 (RAC-like 9)
- AT1G03150 (Acyl-CoA N-acyltransferases (NAT) superfamily protein)
- AT2G34150 (SCAR family protein)
- AT2G43800 (Actin-binding FH2 (formin homology 2) family protein)
- AT5G65274 (ARP2/3 complex 16 kDa subunit (p16-Arc))
- BRK1 (BRICK1)
- CPA
- CPB
- CRK
- EHD2 (EPS15 homology domain 2)
- FH19 (Actin-binding FH2 (formin homology 2) family protein)
- LST8-1 (Transducin/WD40 repeat-like superfamily protein)
- LST8-2 (Transducin/WD40 repeat-like superfamily protein)
- PIR121 (transcription activator)
- RAC10 (RAC-like 10)
- RAC2 (RAC-like 2)
- RAC3 (RAC-like 3)
- RAC6 (RAC-like 6)
- RIC3 (ROP-interactive CRIB motif-containing protein 3)
- RIC4 (ROP-interactive CRIB motif-containing protein 4)
- ROP1 (RHO-related protein from plants 1)
- ROP10 (RHO-related protein from plants 10)
- ROP2 (RHO-related protein from plants 2)
- ROP9 (RHO-related protein from plants 9)
- SCAR2 (SCAR homolog 2)
- SCAR4 (SCAR family protein 4)
- SPK1 (guanyl-nucleotide exchange factors;GTPase binding;GTP binding protein)
- VAB1 (ATPase, V1 complex, subunit B protein)
- VAB2 (ATPase, V1 complex, subunit B protein)
- VAB3 (ATPase, V1 complex, subunit B protein)
- VLN1 (villin-like 1)
- VLN4 (villin 4)
- VLN5
- WAVE2 (SCAR family protein)
- WAVE5 (SCAR family protein)

GO term: regulation of actin filament-based process
Any process that modulates the frequency, rate or extent of any cellular process that depends upon or alters the actin cytoskeleton.
Identifier: GO:0032970
Parent terms: is a regulation of cellular process
Regulates: regulates actin filament-based process
Child terms with annotated genes: regulation of actin cytoskeleton organization (38)
